# primary ciliary dyskinesia 35

Organism: Homo sapiens
Source: Alliance of Genome Resources disease annotations
Evidence codes: IAGP association of genotype and phenotype; IEA electronic annotation

A primary ciliary dyskinesia that is characterized by autosomal recessive inheritance with absent outer dynein arms, immotile cilia, variable occurence of laterality defects and recurrent upper and lower respiratory infections and has material basis in homozygous mutation in the TTC25 gene on chromosome 17q21.

Associated genes (1):
- ODAD4 (outer dynein arm docking complex subunit 4): implicated via orthology, IEA based on Odad4 (Mmu) | implicated, IAGP

Identifier: DOID:0110620
Synonyms: CILD35; ODAD4-RELATED CONDITION; primary ciliary dyskinesia 35 with or without situs inversus
Parent terms: is a primary ciliary dyskinesia
